# negative regulation of T cell apoptotic process

Organism: Sus scrofa
Source: Gene Ontology annotations
Aspect: biological process
Evidence codes: IEA electronic annotation

Any process that stops, prevents, or reduces the frequency, rate or extent of T cell death by apoptotic process.

Genes annotated directly (1):
- PRKCQ (protein kinase C theta): involved in, IEA

Further genes annotated to more specific terms (4):
ARG2, PTCRA, ST3GAL1, TSC22D3

Identifier: GO:0070233
Synonyms: down regulation of T cell apoptosis; down-regulation of T cell apoptosis; downregulation of T cell apoptosis; negative regulation of programmed cell death of T cells by apoptosis; negative regulation of T lymphocyte apoptosis; negative regulation of T-cell apoptosis
Parent terms: is a negative regulation of lymphocyte apoptotic process; is a regulation of T cell apoptotic process
Regulates: negatively regulates T cell apoptotic process
Child terms with annotated genes: negative regulation of activation-induced cell death of T cells (1); negative regulation of thymocyte apoptotic process (1); negative regulation of activated CD8-positive, alpha-beta T cell apoptotic process (2)
